small WBPhenotype:0000229
Caenorhabditis elegans, WormEnrichr library RNAi Phenotypes WormBase 2018

Set type: genes associated with a phenotype

Genes (343):
abtm-1, abts-1, acn-1, adt-2, alg-1, anmt-2, apl-1, arx-3, B0432.9, bckd-1A, bec-1, ben-1, best-24, bicd-1, blmp-1, C03A7.2, C06E4.6, C10A4.7, C14B9.2, C27A2.12, C32E12.4, C44C1.1, C50F4.12, C50F4.4, cacn-1,
capg-1, ccr-4, cct-2, cdc-48.1, cdk-2, cdt-2, ceh-13, clec-1, clec-171, clec-178, clpp-1, cls-1, clsp-1, cogc-3, col-183, cox-5B, cpsf-1, crim-1, csnk-1, cubn-1, cyc-2.2, cyp-13A4, cyp-13A5, cyp-42A1, ddx-46,
dis-3, dld-1, dohh-1, dpm-3, dpy-14, dpy-18, dpy-22, dpy-8, eat-3, eelo-2, eif-1.A, eif-2Bbeta, eif-2Bepsilon, eif-2beta, eif-2Bgamma, eif-2gamma, ekl-7, ell-1, elo-2, elpc-2, elt-2, enol-1, epc-1, erfa-3, evl-14,
exc-12, exoc-8, exos-1, exos-4.1, F02D8.1, F10C1.8, F11A10.5, F23H11.2, F27C1.2, F30A10.9, F39G3.5, F44E5.1, F54B11.11, fah-1, fat-2, fat-5, fat-6, fat-7, fath-1, fbxb-13, fbxb-41, fbxc-50, fld-1, frh-1, fzo-1,
gei-17, gfi-2, glf-1, glit-1, glp-4, gmap-1, gpd-1, gpd-2, gpd-3, gpd-4, grd-1, grd-10, grd-12, grd-13, grd-14, grd-2, grd-3, grd-4, grd-5, grd-7, grd-8, grd-9, gtnt-12, gtnt-39, hars-1,
hasp-2, hcp-3, hmg-1.2, hmg-3, hmg-4, hog-1, hpl-2, hpo-12, hrpf-2, hsf-1, ifb-2, ifc-2, ifd-1, ifd-2, ifg-1, ifp-1, imp-2, ins-11, inx-19, K09E4.1, kars-1, kin-14, kin-20, lam-3, larp-1,
leo-1, let-2, let-4, let-522, let-607, let-754, letm-1, lin-14, lin-31, lin-41, lon-2, lpin-1, lpl-1, lrp-1, lsy-12, mai-1, math-33, mca-2, mdt-15, mdt-19, mdt-22, mdt-8, mec-7, mgl-1, mlst-8,
mop-25.2, mrpl-10, mrpl-42, mrpl-50, mrps-30, myrf-1, nac-2, nas-7, ncbp-1, ndab-2, ndub-3, nduf-11, nduf-7, nhr-23, nhr-25, nhr-40, nhr-61, nhr-67, nipi-3, nkb-1, nol-56, nosr-1, npr-22, nst-1, ntl-2.1,
nuo-1, ogdh-1, oig-3, orc-2, ost-1, pals-26, par-6, patr-1, pccb-1, pdha-1, pdi-3, pfd-1, pfk-1.2, pha-4, pis-1, pnk-4, pqn-20, pqn-96, prdx-2, prp-40, prx-2, pry-1, pssy-1, ptc-3, ptr-1,
ptr-11, ptr-12, ptr-13, ptr-14, ptr-16, ptr-2, ptr-20, ptr-21, ptr-22, ptr-3, ptr-4, ptr-5, ptr-6, ptr-8, qua-1, R144.11, rab-10, rfip-2, ribo-1, rig-6, riok-1, rnh-1.0, rotr-1, rpb-6, rpb-8,
rpl-15, rpl-22, rpl-23A.1, rpl-30, rpl-36A, rpl-37.2, rpl-39, rps-17, rps-20, sacm-1L, sams-1, sams-5, sbp-1, sec-10, sec-8, sgk-1, skn-1, skr-17, sma-1, sma-10, sma-3, sma-4, sma-5, sma-6, sma-9,
spg-7, sqv-2, sqv-6, srd-16, srd-42, srpa-68, ssp-10, stn-1, swsn-1, syx-5, T01H3.2, T02H6.11, T12C9.7, T20B12.3, T24H7.8, T26A8.4, tat-4, tax-6, tfg-1, tin-10, tin-9.1, tin-9.2, tlf-1, tlk-1, tmem-131,
tmem-39, tomm-40, tpst-1, trpp-3, trpp-8, trul-1, ttc-4, unc-22, unc-44, unc-73, usp-50, utx-1, vha-11, vha-3, vhp-1, vps-11, vps-24, vps-35, W05F2.4, wbp-4, wrn-1, wrt-1, wrt-10, wrt-2, wrt-3,
wrt-4, wrt-5, wrt-6, wrt-7, Y111B2A.12, Y23H5A.8, Y43F4A.4, Y49E10.4, Y52B11A.10, Y53C10A.15, Y69A2AR.32, Y71F9AM.8, Y87G2A.1, ZC247.1, ZK262.8, ZK809.8, ztf-3, zyg-12
